Organism: Homo sapiens
Source: miEAA, miRWalk GO mature

microRNAs (24):
hsa-miR-877-5p hsa-miR-125a-3p hsa-miR-1226-3p hsa-miR-877-3p hsa-miR-149-5p hsa-let-7f-5p hsa-miR-296-3p hsa-miR-93-3p hsa-miR-186-5p hsa-miR-193b-3p hsa-miR-484 hsa-miR-24-3p hsa-let-7e-5p hsa-miR-320b hsa-miR-196a-5p hsa-miR-320a-3p hsa-miR-423-5p hsa-miR-937-3p hsa-miR-185-5p hsa-miR-99a-5p hsa-let-7a-5p hsa-miR-183-5p hsa-miR-615-3p hsa-miR-29a-3p

microRNA set: GO0006538 glutamate catabolic process
